Organism: Candida parapsilosis CDC317
Source: Gene Ontology annotations
Aspect: biological process
Evidence codes: IEA electronic annotation

Genes annotated directly (2):
- KIN2 (serine/threonine protein kinase): acts upstream of or within, IEA
- TUB4 (gamma-tubulin): acts upstream of or within, IEA

GO term: mitotic cytokinesis, division site positioning
The process in which a contractile ring is positioned in a specific location during the mitotic cell cycle. This process is critical for both for both symmetric and asymmetric cell divisions.
Identifier: GO:1902408
Synonyms: mitotic cytokinesis, site selection
Parent terms: is a cytokinesis, division site positioning; is a mitotic cytokinetic process
